Organism: Rattus norvegicus
Source: Gene Ontology annotations
Aspect: biological process
Evidence codes: IEA electronic annotation; ISO sequence orthology; ISS sequence or structural similarity

Genes annotated directly (7):
- Ctnna2 (catenin alpha 2): involved in, ISO
- Pafah1b1 (platelet-activating factor acetylhydrolase 1b, regulatory subunit 1): involved in, IEA; ISO
- Pax2 (paired box 2): involved in, ISO
- Pten (phosphatase and tensin homolog): involved in, ISO
- Shank3 (SH3 and multiple ankyrin repeat domains 3): involved in, ISS; ISO
- Slc6a4 (solute carrier family 6 member 4): involved in, IEA; ISO
- Vps51 (VPS51 subunit of GARP complex): involved in, IEA; ISO

Genes annotated directly: acts upstream of or within, ISO (22):
Fancc Mkks Mir124-3 Slc4a10 Psen2 Spef2 Psen1 Akt3 Zfp335 Mir124-1 Emx1 Pcnt Gba1 Bbs1 Nfix Cdh2 Mir124-2 Fancd2 Bbs4 Bbs2 Foxo3 Afdn

Further genes annotated to more specific terms (18):
- Fgf8 (fibroblast growth factor 8)
- Gdf7 (growth differentiation factor 7)
- Ift88 (intraflagellar transport 88)
- Gak (cyclin G associated kinase)
- Wnt5a (Wnt family member 5A)
- Sox2 (SRY-box transcription factor 2)
- Otx1 (orthodenticle homeobox 1)
- Hhex (hematopoietically expressed homeobox)
- Duox2 (dual oxidase 2)
- Otx2 (orthodenticle homeobox 2)
- Hesx1 (HESX homeobox 1)
- Nf1 (neurofibromin 1)
- Smo (smoothened, frizzled class receptor)
- Prop1 (PROP paired-like homeobox 1)
- Sos1 (SOS Ras/Rac guanine nucleotide exchange factor 1)
- Gsx2 (GS homeobox 2)
- Tuba1a (tubulin, alpha 1A)
- Uchl5 (ubiquitin C-terminal hydrolase L5)

GO term: brain morphogenesis
The process in which the anatomical structures of the brain are generated and organized. The brain is one of the two components of the central nervous system and is the center of thought and emotion. It is responsible for the coordination and control of bodily activities and the interpretation of information from the senses (sight, hearing, smell, etc.).
Identifier: GO:0048854
Parent terms: is a animal organ morphogenesis; part of brain development
Child terms with annotated genes: forebrain morphogenesis (18); midbrain morphogenesis (1)
